Organism: Mus musculus
Source: MSigDB 2026.2.Mm, GO biological process

Members (29):
Igf1, Itga4, Mef2c, Fam222a, Apln, Pparg, Ccl2, Ghsr, Fgfr1, Pdpk1, Col4a3, Adam17, Sp1, Slc39a9, Akt3, Stat3, Ghrl, Flt1, Dlk1, Tsc2, Hmgb1, Fgf2, Gabrb3, Mdk, Sirt6,
Dicer1, Igf2, Plcg1, Tgfbr1

Gene list: GOBP_VASCULAR_ENDOTHELIAL_CELL_PROLIFERATION
vascular endothelial cell proliferation
Exact source: GO:0101023
